spinocerebellar ataxia 26
Homo sapiens, Alliance of Genome Resources disease annotations

An autosomal dominant cerebellar ataxia that is characterized by slowly progressive ataxia and oculomotor abnormalities, has material basis in mutation in the EEF2 gene.

Identifier: DOID:0050975
Synonyms: SCA26; spinocerebellar ataxia type 26
Parent terms: is a autosomal dominant cerebellar ataxia
Evidence codes: IAGP association of genotype and phenotype; IEA electronic annotation

Associated genes (1):
- EEF2 (eukaryotic translation elongation factor 2): implicated via orthology, IEA based on EFT2 (Sce) | implicated, IAGP
